Gene list: Positive Regulation of Mitotic Metaphase/Anaphase Transition (GO:0045842)
Species: Homo sapiens
Database: Enrichr library GO Biological Process 2026
Set type: genes annotated to a Gene Ontology biological process
Resource: http://www.geneontology.org/

Genes (15):
ANAPC11 ANAPC5 ANAPC7 CDC16 CDC20 CDC23 CUL3 DLGAP5 ESPL1 NSMCE2 PLK1 RB1 SKA1 SKA3 UBE2C
